inflammatory bowel disease 12
Homo sapiens, Rat Genome Database disease ontology annotations

An inflammatory bowel disease that has material basis in variation in the chromosome region 3p21.3.

Identifier: DOID:0110887
Synonyms: IBD12
Parent terms: is a monogenic disease; is a inflammatory bowel disease
Evidence codes: ISS sequence or structural similarity

Genes annotated directly (1):
- GNAI2 (G protein subunit alpha i2): ISS from MouseDO
